Gene list: PMC6591244-41598 2019 45665 MOESM5 ESM.xlsx-Down-Unnamed 1
Species: Homo sapiens
Database: Enrichr library Rummagene signatures
Study: PMC6591244
Set type: gene sets mined from supplementary tables of open-access papers
Resource: https://rummagene.com/

Labelled down (64):
ABCC9, ACACA, ACLY, ACSL1, ACSS2, ADAMTS16, ADGRL4, AK4, AK4P3, ATP6V1A, CDON, COL1A1, COL1A2, COL27A1, COL6A3, COL6A6, CPD, CRYM, CYP7B1, DBT, DDR2, DIP2B, DLAT, EHHADH, ELOVL6,
EPHA3, ESR1, FAM120A, FASN, GNB4, GNS, HIPK1, HLCS, HLTF, HSD17B12, IGDCC4, IREB2, ITGA11, L2HGDH, LCN2, LNPEP, MAN2A1, MBNL3, MEF2A, MMP2, MYO18B, NNT, NOTCH2, PDGFRA, PDP2,
PDPR, PIKFYVE, PPM1K, PRKAR2A, S100A8, SCD, SLC39A9, SOST, SULF1, TAB3, TANC1, TBC1D8B, TNC, VCL
